ME1 (malic enzyme 1) (part 3 of 3)
Homo sapiens, TFLink, small- and large-scale evidence

Targets, continued:
ELAC2, KCTD3, KRTAP3-3, PHLDB1, MYD88, CCNB2, EVI5, LARP1, BAD, GAD1, VPS35L, ATP11B, L3MBTL1, NOBOX, KRT18, CHMP4B, RBM6, MYLIP, MRS2, SART3, CAPRIN2, KIF21B, SLC38A9, KIAA0513, BORCS7-ASMT,
ADH7, ZNF580, CAMSAP3, KAT7, SIK2, PDS5A, SHISA6, ZNF543, SRD5A3, VAMP2, ALG8, ERCC3, SLCO2A1, FNTA, MMD, KIF26B, CAPZB, LENG8, CHD7, ARL6IP5, RPS13, ARG1, KLHL10, HOXB2, EPB41,
SRSF1, SCNN1G, TOR1AIP2, PRR14, CD276, PANK1, EFNA5, ZAR1L, ESYT1, WDR43, CCDC15, TBCK, LDAF1, EEF1AKMT2, ACTR10, PFAS, COX6A1, CEP83, GHITM, ANGEL1, WDR48, PTRHD1, EPHX2, DLX3, CRACR2B,
OCIAD2, ALDOC, MAD1L1, ELP5, MYB, WWTR1, RPS27, CUL7, PFDN5, DDX56, LRPPRC, MAPKAPK3, TMEM135, RUBCN, WDR73, ERBB3, EME2, SHTN1, GNRH1, SMPD1, FBXL17, NCOA6, EIF3J, TP53INP2, CELSR2,
FAM53C, CD86, TRMT44, FBXO21, DCAF11, TBC1D24, RTN1, RBM43, ALS2CL, MRPL16, COLGALT2, PHF13, DAPK3, SLIT1, MYL11, UGT2A3, PDIA3, THSD7A, AJUBA, RSPO1, IFI6, DTD2, BOC, KLC2, RRP36,
NEMP1, PCLO, GUCA2B, TBC1D17, MT-ND4, GNPNAT1, CTNNB1, PHAF1, SLF1, ZNF217, GPI, ECHDC1, SLC2A12, ARHGAP32, VDAC3, PIK3CA, RASSF1, ZBTB47, PARM1, SUV39H2, MBLAC1, VGLL4, RPL8, UQCC5, ECSIT,
NHLRC4, ATF6B, MAPKBP1, ARPC5, IFI27L2, CDHR3, PSAP, JAK1, CAMK2B, TNFSF10, IFFO2, ACACA, SLC30A9, CIT, SIRAL1, ERAL1, SUSD1, DEFB134, DNAJC28, TTLL5, CDK8, SPPL2A, ZNF777, TBC1D10B, TACSTD2,
ZBBX, IGLV1-47, PAPLN, ARHGDIG, CWC25, NCBP3, MOSPD1, CDK3, NPHP1, TRIM24, SLC1A4, ESR2, BICDL1, LIMK1, TMEM74B, FGD6, SERINC1, MAP2K4, NTPCR, APOL6, SALL4, SPIRE2, ANGPTL4, NAGLU, GABRA2,
LYN, MEF2C, TMEM196, SERPINB11, SNX8, MYH10, AHSA1, PLEKHA7, BAIAP2, SORL1, SETBP1, MS4A18, TRAF4, TM4SF18, RAB17, CPB1, NRTN, HOXA9, IAH1, STX16, SH3YL1, SLC15A2, MKS1, BRD3OS, RASIP1,
PRKCA, SAMD14, NUCKS1, AQP7, PPIL2, RAPGEF4, P3H3, SAMD10, MAP3K9, PTGR2, OXSR1, MMP2, SLC22A23, TRIM45, CYP7A1, ZMYM4, DEK, WNK1, TRAF3IP2, CA9, FOXD1, WDR13, USP16, RFLNA, MRPL33,
CARS1, FADD, PCNX1, HDAC7, KLK10, TMEM220, ARVCF, SP140L, WNT4, NECTIN2, EMSY, DNAH8, MAP3K21, PPFIA2, F13A1, NELFE, ASB5, GRAP2, SERPINE1, EYA3, MPC1, ZNF721, FGL2, SGCG, DPF3,
SLC25A27, ZNF385B, DECR1, CXorf38, CDIP1, CMTM6, ACVR2B, CROCC, KPNA3, SLC2A5, NTHL1, RASL10A, SESTD1, LTA4H, AK8, ASPH, ZNF287, FADS2, PGPEP1, CDH3, CASP2, CALM3, DDX23, KLF6, MUC21,
COX6B2, TMEM63A, AKAP10, POLD3, DMAC1, DENND2B, PELO, MANEAL, COX20, HK1, GMEB1, RALGAPB, PRRX1, CEP97, PXN, SRRT, ACAD10, C3orf49, CNTD1, SYNJ2BP-COX16, LONRF1, SHFL, CANT1, ROBO1, ITCH,
EIF2B4, IFIT3, SLC20A1, PLBD1, TPM1, TBC1D16, ZNF391, PLCB2, KAT14, ARRDC2, ABHD8, SYMPK, CIMAP1B, DNAJC5, SLC39A13, DENND1B, FLCN, RARS1, ICA1L, GOLPH3L, DNAJC4, MIOX, RPLP2, CUL5, API5,
ILF3, EIF4A2, ACD, TPD52, TAF4, NIPAL1, ABHD17A, CLIC1, GFER, PRPSAP2, JOSD2, PYGB, C1orf53, APBA3, CELF6, HSD17B7, OR2I1, RETREG3, RPSA, GLUL, OR51H1, BBS4, MIR1915HG, NAV2, TCIM,
ECHDC3, DDHD2, PNPLA2, WDR24, NWD1, SLC39A7, G3BP1, UBP1, RPRML, TMEM192, NUTF2, DPCD, P2RY6, RPS6KL1, ANAPC16, RAD9A, HBP1, LRIG2, SFXN4, HAS3, SSBP3, USP11, RNF222, MRPL10, CNGA4,
RBM38, TCEANC, AK2, VPS53, HMCES, H1-10, MNAT1, SCIN, SNAPIN, POLR3A, LRCH4, ARL8A, TEFM, DDX19B, RSBN1, ENTPD5, SEL1L, TRPV6, PPIE, FAM3D, CPAP, KCNIP2, SYNGR3, MRPL11, FNDC3B,
BUB3, CYB5A, WDR74, GRAMD4, EDEM1, CCNI, GPR161, HOXB6, TIPE2, DEFB129, C7orf25, TMEM208, ANP32A, CWC22, MATN1, TLCD1, JAK2, TBKBP1, PHKA1, UBA5, DHRS9, RHBDD2, MYT1, DTNBP1, FREM1,
CCDC92, BAG3, MSTO1, TRBV7-9, TMEM231, ZNF441, TOPBP1, ATP6V0E1, ZBTB7C, SCARA5, BCL2L11, TNK1, COQ3, NCK2, ATXN1, DYNC2I2, NDE1, SHISA5, FUT3, STK32B, COL9A3, PIF1, MLLT11, MICAL1, MTRR,
TFDP2, RPS6KA5, PPFIBP2, PRDX1, FZD6, LHFPL5, RFT1, TMEM91, HSBP1L1, ANKS1B, ANXA10, TESK1, TMEM120B, TJP1, OXTR, MAF1, MRPL28, DNAAF11, DAB1, TFE3, KBTBD11, DNTTIP2, BLTP3B, C9orf72, RLIG1,
DLG1, MYO1D, KRCC1, CFAP300, PTPRB, ISG20L2, ARHGAP10, USP8, HLCS, TIGD7, LARP1B, TM7SF2, MTHFR, MARCHF8, ATL2, RPS27A, DHRS7, CDCA5, SPG11, ANXA5, MOCS1, ID1, ZNF213, PDGFB, EWSR1,
EMC4, CEBPZOS, KLHDC8B, HEXD, NAPA, NUCB2, MPP1, MCM2, ANK3, ATP10D, ZFHX3, PRKAG1, ATXN3, VMA12, GASK1B, PPP1R3E, UTP3, ACYP1, PXYLP1, CDC23, WDFY2, SLC20A2, SAC3D1, UBN1, YPEL5,
SYTL2, EXOSC7, TMEM245, FUS, SLC23A1, USP19, VAT1, AKT2, CNNM4, CRY2, MCF2L, COPB2, EGLN2, LIX1, SPSB1, CPEB4, MED16, COG7, SWAP70, CDC5L, SFRP4, PLCH2, PTPRO, PARVG, CPLX1,
COG3, DPP10, TTC24, AHNAK, PSMG4, RPA2, OTUD4, THNSL1, MMAA, RHOF, FBXL19, BLVRB, LYSMD2, DPM3, ARHGEF2, DRC8, CSNK1G2, RPL22, PLAA, TBR1, STRIP1, DUSP28, GIMAP5, MTMR2, TNPO1,
CCDC159, KCNE4, PHF8, ZNF48, MFN2, TTR, MRPS24, SETD3, IGFBP3, SYVN1, PRPF18, RNF4, POU2F1, PER2, SCAND1, GABPB2, PIAS2, LMO1, ABHD2, LIN7C, CCDC9B, WIPI1, DKC1, NUDCD3, ELMOD1,
TGFB3, CDH9, MTIF3, GIPC1, MAPK14, YY1AP1, PLOD1, FKBP2, SLC38A11, TNFSF15, ATOSA, NMD3, HINT1, DICER1, FMO2, NEUROD4, TMEM182, PTPRK, RALGDS, MATR3, UBE2D1, TMEM78, SH3BP2, NKIRAS1, BCL9L,
EIF2AK4, LTK, GORASP1, ZC3H7B, HMGA1, UBE3A, CDC34, FXN, TCF3, PET117, PREPL, GPR156, MYL6, INCA1, SESN2, CCDC167, TARBP2, ADA, MSRB1, NFIX, SPAG7, KMO, HSPA12A, TAOK3, RUSF1,
MAMDC2, RTTN, SPAM1, ASPHD1, RCHY1, CDNF, UNC119, LGALS2, TMEM260, MEN1, MTPN, SUMO1, CCDC78, KCNB1, PIGV, DHRS13, NONO, CCDC42, HABP4, FFAR2, BZW2, PRKCH, TET3, PRICKLE2, RPL18A,
SNCG, NIN, EEF1A1, CCDC85C, CDC20B, MAPT, CPLANE1, FASTKD4, HSPA1A, ADD1, RTN3, GRB10, PDLIM3, DDO, NDUFA7, ASMTL, SLC39A2, RPP38, DMGDH, ZCCHC14, ZNF699, ISYNA1, TM4SF1, ACP3, PTPN14,
UFL1, CTNNA1, MGAT5, KCNQ2, TRIM56, TRPC6, PAFAH1B3, ELMOD2, CDK9, EPHX1, RNF26, ENTREP3, TCAIM, DNAI3, SLC52A3, KCTD13, ZNF771, TAF1A, BACH2, CCDC150, PTPRR, TEAD1, GALNT18, ACLY, AXIN2,
RFXANK, GNL3L, RHOU, EGLN3, CHML, C10orf105, STIM2, IGSF8, MRPS18A, PHTF2, BBS1, YTHDC1, ARHGDIB, LBR, RAG1, CPVL, MICU2, MTF1, NFKB1, FICD, CREM, DUSP14, RPIA, PABPC4L, HADH,
LMNTD1, TMEM184B, ABHD6, WDR41, TOP2A, FBXL20, PALS1, MYCL, EXOC3L4, CRY1, POLR2C, ASIC1, E4F1, ADGRF1, VSIG10, HEPACAM2, CDK17, CTNNA3, SPINT1, FGL1, DRC4, HS1BP3, UNC13B, KRT36, TBC1D8,
PAF1, ASAH1, ASIC5, PIK3AP1, TMEM14B, TRAJ38, TMOD3, ENKUR, TOB1, LFNG, ZNF43, SPEF2, LHFPL1, MIDEAS, SCYL2, INTS11, PIAS1, ENTPD6, MTSS1, SPTY2D1, HARS2, EFCAB11, TPRG1, PDCD1LG2, NLRX1,
POF1B, RPL37, HIKESHI, EFS, SH3BGR, GSN, POLG2, NRAS, PALM2AKAP2, CRYBG2, RNF169, SPEG, GBE1, SNX19, ZNF428, TNKS, CNOT10, ELAC1, DNAAF4, RNF6, CERS2, UNC80, KRT8, UNK, FAM114A1,
SNX16, SPATA13, ABCA5, POLI, SEZ6, FZD3, TXNDC11, METTL21A, FSD1L, GOLPH3, RHBDF2, P2RX4, GPS2, TEX54, PHACTR3, EPHB3, UBAC1, IL6R, MCM3, TANC1, SLC35E3, PLEKHB2, LRRC26, NUP85, TMEM154,
MAN2C1, MUC15, RCN1, AMZ2, SLCO5A1, MRPL41, RARB, DNAJC8, TONSL, RACK1, BCAM, RMP64, PTPN1, APPL2, ZNF335, CEP290, IGF2, FAM50A, KRTAP20-2, RGS3, CNTLN, EIF6, GALNT12, MACC1, ATP6V1B2,
KLF14, BTBD9, SLC25A45, SGPP2, LPO, CYREN, NEUROG3, BCO2, VDAC2, TMTC3, PCED1A, CCDC38, GPRC5B, ZNF195, TPP1, TACR2, GEMIN2, TSPAN1, C6orf136, ADGRD2, TUT7, ARPP21, CNN2, CCDC192, TNC,
PFKP, TFF3, BCL2L14, MALT1, PHGDH, PABPC1L, NAA60, EBF4, LMO7, IARS2, RAB27B, NPHP3, CCNJL, TBX20, ITGA8, TLE2, ATP5F1D, IFRD2, GUF1, ZNF783, ZNF418, NDUFB8, CD151, TRAF2, MYBL1,
NNAT, ATXN10, CRYBG3, SLC25A26, MYLK3, VHL, ARMH3, TRIT1, MMAB, MSRA, ACSS1, ALDH18A1, HDHD3, BSCL2, VRTN, CCDC12, RPL29, GPD1L, IQCM, HNRNPLL, PLEKHM3, CCDC122, TNFRSF9, PARP3, NBPF3,
CFAP263, CSTPP1, H1-5, BTBD8, EID2, KBTBD2, ELF2, POPDC3, HECTD3, EXOC7, CMC2, DIPK1A, GLS, MAP3K8, MUTYH, TMEM86A, BRMS1, LZTFL1, HS3ST1, KDM5B, ASAP3, THRAP3, SHCBP1, PKD1L2, PPP2R1A,
SOAT1, CDK5RAP3, CASC3, TAB1, FAAP20, TMCC2, CLDN12, SLCO1A2, IL38, GLI4, PEX6, PCDH18, WNT2B, LRP11, VEZF1, ZCCHC7, RPGR, CCL8, RDH13, ORAI2, HYPK, SPAAR, SYNE2, COA4, SMIM10L1,
ACAT1, SERTAD3, STAT3, ZNF222, FNBP1, VPS25, UPK1A, MATN2, TATDN3, C1orf105, ATP6V0A4, C1QBP, RADIL, CCDC163, ESRRG, CHL1, OTUD1, ZNF438, CEP85, DNAJB2, RGS6, RCN2, ESYT2, RABL3, MAP1LC3B,
SMNDC1, BIRC3, EVC, RNF32, SEC16B, KDM2B, NSD3, NUDT19, IGHV3-49, GFUS, SCPEP1, SLC7A11, DAAM1, TOMM40L, MCAM, PIK3CB, NOSTRIN, GNB1, SCAMP3, LEPR, AR, KAT6A, ARHGEF7, CDK10, SLC66A3,
TAF9, RABGAP1, PRPF6, TAGLN2, CLEC16A, YIPF1, APAF1, RSRP1, DNAAF9, COMTD1, ARL4D, MARCKS, LRRC41, IL4R, RPF1, PLD1, ABCA7, PLA2G4F, CACNA1H, DHDH, ZNF32, TNFRSF10A, CDCP1, ZEB2, PRKCE,
DISC1, CCNG1, EML1, MISO1, CNBD1, TYRP1, SNAPC3, C15orf40, LPCAT2, TRA2A, FLNB, FDCSP, PTP4A2, MFSD12, TRIM55, PIK3R1, NSD2, RIC8A, SPICE1, PPFIA4, ANKFN1, ZNF850, SLC43A3, ABCB4, GLP2R,
UCKL1, RHOV, WDR55, NOL8, EMP1, IL5RA, PITPNB, PFN2, PSORS1C1, ASTN2, PKP1, COMMD7, COL14A1, DDX17, RBFOX3, ALKBH7, MFSD6, TACR1, B4GALNT3, ACBD5, CAP1, SEC14L5, MFAP4, C11orf40, KHDRBS3,
LTV1, GNAL, UBXN6, PRELID3B, KCP, LCN15, LYPLA2, ZNF740, TMTC2, AZIN2, TAMM41, GSDMA, TUB, SPMAP2, DNAJC21, RNF115, B4GALT3, DDX47, ZNF544, TCHP, MAST4, HBA1, MEPCE, ZNF282, POLB,
GAB2, PPARG, TMPRSS11F, FAT1, CBX8, LRIG1, XRCC5, MIER1, BCL2L12, STX19, UBN2, TYSND1, POGZ, WARS1, CHI3L2, ETV6, IFT38, TTK, PPP1R37, SOX6, LIN37, GBP6, CCL21, NPFFR2, FRS2,
TMEM40, C2orf72, CFAP92, DEFB132, ASXL2, HSP90AA1, LGALS12, DCP1A, SLC4A9, MTX1, PHKB, BTN3A1, IQSEC1, STEAP2, PTS, BANP, PEBP4, GRHL3, COPS3, STX4, ZNF2, GTF3C6, SEL1L2, ERC1, PRR18,
STOML2, CTTN, ZNF778, ZCCHC2, DTYMK, PGC, ADGRG1, MPP2, XPO6, DYNC1LI2, RNF130, TSPEAR, GPR21, PRKAA1, AGAP3, LOC730098, SRSF9, BRMS1L, CDCA2, HIRA, SWSAP1, CFAP97, HTRA1, STXBP3, DSN1,
PTOV1, ACSL1, NUP50, CYP3A43, IPO7, BIN3, TJP2, FRYL, VAV3, E2F1, MMEL1, KRAS, ERP27, ALS2, INTS8, NXPH4, HDDC2, C2CD2, IFT52, ABCB6, EPG5, NCOA2, PDSS1, GCG, KCNMA1,
IQGAP1, SARS2, MTHFS, PRKCSH, SDE2, DNMT3A, FBXO41, RAPGEF5, RAB7B, ADRB2, HAUS4, TSPAN4, MYL12A, UTP23, TNK2, DGKD, IFTAP, ATG7, KPNB1, XRN1, ZNF345, TUBA1B, TXNRD2, STAT1, PDZRN3,
SMARCD2, PRRT1B, SEC31A, CCDC120, GTF2A1, NGLY1, SLC6A12, CACNB3, TMPRSS11E, HPRT1, ALKBH3, UNC79, ACTG1, RBM18, RPL5, CDKN2A, SLC67A2, ASCC3, CHD2, TIPRL, PSMA4, MPP4, TMEM234, AP2B1, PPP2R2D,
NFATC1, TMEM259, ESPNL, TCFL5, GLG1, ADGRB3, TMEM243, RFC5, PKMYT1, CBX2, PPIH, MRPL58, FAM221B, EGFR, RBM39, GSTM3, FXR1, PLCG1, KDM3A, ZRANB2, ZFAND2A, MDH2, CSMD1, CCNYL1, SCAMP4,
PSCA, NTMT1, IFT27, HLA-DMA, APELA, NEK6, FRMPD2, ZNF581, DNAAF5, GNL3, PTPRM, DPP6, ZDHHC2, LRRC23, PDCD6IP, FOCAD, USP31, TNFRSF11B, ACER1, PTBP1, ABHD17C, PTCD3, TBC1D14, EDN1, METRN,
STRADA, LMBRD1, SKIC3, DAB2, FSTL1, GJC3, DDB1, RIMKLB, MMS22L, NLK, ADIPOR2, SNRPA1, MPZL1, MOGAT2, SLC16A7, KLHL3, TBC1D32, GSE1, DNASE1L3, NRCAM, PLGRKT, ERGIC2, BLTP2, LSMEM1, ZNF649,
ROPN1L, TSTD1, CHIT1, NCKAP1, SNAP47, PLCZ1, PRSS23, SAR1A, REPS1, LRP4, ELFN2, SLIT3, DMXL1, PPAN, SLC25A3, LRIF1, ZNF395, PRICKLE1, B4GALNT4, KRTAP10-4, KRTAP9-6, METTL3, PWWP3A, TFEC, RIPOR1,
CEP112, CYP2U1, IKBKB, ATP1B3, TUBE1, RP1, ZNF227, TSPAN8, RPL27, RGS17, SYNGR4, NFU1, SLC22A17, SYCN, P2RX7, CWC15, CCDC7, BEX3, CLDN7, KAT5, IL17RC, TP53TG5, PALMD, WDR19, NOLC1,
PDIA6, A2M, SS18L2, C6orf132, EHMT2, PARVB, INTS7, KREMEN1, PPP4R3A, MAF, CHERP, PSMC1, MDP1, CDC42BPG, NOB1, RPUSD4, DBNDD2, GNPDA1, EFHC2, ANAPC7, MIER3, SNX18, MYOF, BNIPL, NCBP2L,
MTPAP, RDH11, JOSD1, MTHFD1, PAK6, TRAJ37, ALAS1, MRPS15, GIT2, MTA2, SLC17A4, HYOU1, SRXN1, NCAPH, IQGAP3, ARL15, STK10, KATNAL1, R3HCC1, RHOT2, RNF144B, HNRNPUL2, STAP1, NSMCE1, CAMKK1,
DYRK3, ABCA2, GLOD4, ITPKB, DGKZ, TIPARP, CLCN3, LCN2, SLC35A3, DCXR, TOMM70, SYNRG, TRIM65, FYRD1, RNF144A, PBRM1, CDCA7L, PIGM, RABIF, KRT80, MKNK1, JPT1, BRWD1, SSPOP, HGD,
ZNF398, NENF, MTARC2, ZNF326, GNA14, FLII, IGLV3-21, VPS41, RARG, TBC1D13, HTR3A, PHF7, NCKAP5L, DCLK2, SDCCAG8, SRSF11, PFKFB4, SPOUT1, CHRNA4, ASIC3, DMAC2L, CLP1, XTBD1, TMEM53, RPS25,
COMMD2, GLYATL2, CAMKK2, GPSM1, OLA1, MYBPC1, SETDB1, HIP1, A2ML1, RIN3, HLA-DMB, NIBAN2, DHX38, VPS72, ADAMTS6, TNFAIP2, KLRG1, MATCAP1, EBNA1BP2, KMT5A, REEP5, RRAGA, EAPP, CLSTN1, IP6K2,
ZNF414, TXNDC15, SEMA3F, ZSCAN21, HSPB6, HS3ST3B1, ZNF426, BTBD10, BCHE, DVL2, WNT11, BCL7B, IFITM1, GTPBP10, TLR5, S100A1, POMGNT1, ANKUB1, UAP1, ARRDC4, SULF2, E2F5, JCAD, DNAH6, KLHL24,
ATP2A2, SEPTIN11, ZNF747, CCDC88C, TRAP1, PMS1, CHPF2, GLRX2, SCP2, FOXN3, SMIM10L2A, TNFRSF10C, KIRREL3, PCGF6, RASA3, MS4A3, ZNF670-ZNF695, MCUB, SLC22A8, TUBB3, ZNF350, CD83, G2E3, COL4A3, SASH1,
ZNF843, DLG2, TEX38, MATCAP2, DEPP1, NUDT16L1, PXDNL, VCL, CRB1, ADO, SPAG9, SMS, KLRK1, RTP5, OPN5, MRPS22, GRK2, ADGRG7, ARHGAP45, TIMP2, NDST3, BRPF3, HSPB9, AZIN1, ACY1,
PDZD2, GSC, SPATA20, NOL3, TFPT, BACE1, GDAP1, MS4A8, AQP5, LRRC8B, UBA52, NFIA, DGKI, PACRG, LTBP1, CDON, CDH15, PLPP6, CUL2, RGS14, GLRX3, PDP1, PTPN13, SEPTIN9, FDX2,
VAMP3, C2, TMEM72, CLPX, FUT8, MBD3, DIAPH1, ANXA11, PPP2R3A, HOXC13, PIK3C2A, CHTF18, DCPS, CFAP77, HTR7, SCAND3, PHAX, CCDC50, ARMC2, MKRN2OS, CUTA, EIF3D, AGPAT2, PDK3, SPTBN4,
TTLL3, TXNDC5, NAPB, ZC3H3, SPARCL1, USP40, PLK3, HYI, REELD1, KCNC3, ANKRD24, GIT1, KCNJ1, BCL7C, LOX, LGI3, LMAN2, MIB1, PPP1R12A, PDE9A, IL17RD, ASTE1, MED26, H4C1, NIPAL2,
PNMA1, COA1, METTL2B, HOGA1, THOC1, PVALEF, RBM14, IBTK, MORF4L1, FOSL1, SEMA4F, CD163L1, KRTAP10-7, FASTKD2, TMEM62, C1orf21, TMEM132A, MAP1B, MT1F, MAD2L2, MAP3K13, AHCYL2, BTBD3, TMEM39B, PAEP,
GPNMB, ARLN, LMNB2, RDM1, MMP27, RUFY3, PON2, COMMD3-BMI1, ZNF324, PCSK7, NOP58, NFASC, DACT3, RBM23, CRIM1, JKAMP, LAMA1, LCA5L, EFCAB13, TENT4B, STAU1, GCC2, TMEM164, TRIM34, TMEM205,
FYN, ZC3H11A, ALX4, TTC23, SGPP1, UCK1, PSEN1, EEF1G, HSPA8, RHOA, FNBP4, CNPY2, SSRP1, TRAPPC2B, CD177, COMMD5, AGTRAP, ABCD4, ABCB5, DOCK4, CLEC1A, ME2, LUZP1, NUP205, HPN,
CDKN1C, SLC6A6, TMEM219, MROH9, IDNK, FEZ2, ABCC11, STARD4, RGSL1, BTK, BNC2, GIGYF2, TGFBI, USP49, NINJ1, PTPRJ, G3BP2, OMA1, LIN54, KAT2B, SH3BGRL3, KLHL29, ITGA9, ANKRD13D, UCHL1,
KCNIP3, TRAPPC12, SLC25A4, ZNF878, FLNC, RCOR3, TARBP1, PRRC2C, CDYL2, ASB3, FOXRED2, ABRACL, RAB3B, ENAH, GLIS3, GNB2, WDR44, PPP1R14B, NPHS1, MOK, NANS, STAG3, MFAP1, CDR2L, FAM107A,
ZNF343, DAZAP1, OLFM2, DCTN3, UNC119B, CFDP1, HYAL2, FOXJ2, CUEDC1, SNED1, MYO10, CSRNP2, TKT, NECAB2, DDHD1, EXPH5, ACSF3, NFATC3, ATP5IF1, HEG1, SNAPC1, TMEM9, TBC1D7, YAP1, LHFPL3,
CIMIP5, SAMTOR, COX14, SYT7, MICAL2, EBF3, MYBBP1A, WDR47, DYNC2H1, ATG5, PDZD8, TRAK1, AGRN, SDR39U1, ZNF500, LACTB, KCTD18, ZNF133, INTS3, STOX1, HHAT, PGAP6, PDCD4, SYTL1, MORN1,
SDF2L1, MMP11, FTSJ3, DNAH2, SH3BP5L, ZC3H4, RIMS1, HDAC11, GRTP1, ACMSD, CFAP68, STEAP1, AOPEP, RELA, POLR2M, NINL, ECH1, ANKRD31, SLFNL1, ALG13, ATP13A1, BATF, LRIG3, ZNF782, ANGPTL1,
SLC12A1, TRAM1L1, POMGNT2, AKT1S1, PANK3, PFKFB2, NPY1R, DOCK10, PPIL1, CCDC136, SYN2, CTSL, CRBN, TEX55, ZNF3, PHACTR4, IFNGR1, UBE4A, FAM219A, GNAT3, S100A4, TPD52L1, FAM117A, PITX1, SLC5A1,
MLLT3, SUPT4H1, IRF7, LSM2, ADAM15, HAUS7, RABGAP1L, EED, TUT1, HEXB, CNIH3, SELL, SLC38A10, NEFL, ANXA13, SULT2B1, MRTFA, PROM1, NXPE3, RTN4RL1, POU2AF3, TSPAN31, SLC35D4, HLA-A, ARHGEF10L,
STK33, MIR9-1HG, RGS4, DNAH12, TTC32, CD300LG, AP2A1, COQ10A, SH2D4A, PEG3, SHF, TCAF1, NEMF, ZFPM1, ZNF610, CRTAM, GPR155, ZDHHC1, C6, NBEA, JAKMIP1, BUD23, ZCCHC4, LAMB3, ACADS,
RYK, SBF1, RFESD, MYRIP, PNKP, NUBPL, OAZ1, CLLU1, DDB2, TRIM62, EMC8, TMEM100, USP14, SH3BGRL2, YWHAH, WNT3, ITGB2, ENSA, SCGB2A1, NMT1, METTL16, TFPI, AKR1A1, ATF7, CCNE1,
OVGP1, MED17, PRKAR1A, GP2, MAP3K2, ZNF532, HSD17B4, GBF1, CYBC1, EIF5, ADAM9, MTFR1L, RBSN, RHEBL1, TRAV17, DAZAP2, TBCD, SLC25A17, ZCCHC8, PAFAH1B2, ZFP90, RING1, P4HTM, RHOD, MTF2,
VAT1L, NBL1, AGXT, KLK15, KRT23, PHF14, NT5C, WAC, KCND2, PPP3CB, ULK2, SLC39A9, TIAL1, TMEM114, BTBD2, PDYN, SMAD5, MIP, PSMD8, PPP1R13B, GABPB1, LMAN1, OSCP1, ZNF396, EFR3A,
NADK2, AK4, STARD10, ATG101, CHST10, ZNF775, PSME3, RBM34, EGF, GRB14, TOX4, SATB1, MAEL, AGK, IL11RA, FAAP24, PSTPIP1, ASAP2, RAB11FIP2, TMEM140, UNC93B1, SPOCK2, ZNF429, THAP3, PPIA,
SLC35B3, PDK4, TARDBP, MTHFD2L, PDLIM5, RPL7A, NOG, SMUG1, APLN, RABEPK, TSPAN5, PEX2, PAK4, ZBTB4, PITPNC1, SGSH, HDAC9, GTF2I, LSP1, IGF2BP3, SIAH1, ZNF74, MARCHF11, MIGA1, ZNF804B,
AARS1, OSBP2, TRPC7, USP39, CYP2R1, CHTOP, DDX50, SPINT3, SLC45A4, TOMM7, COPS7B, CLK3, RBAK-RBAKDN, MCCC1, TRGV9, TMEM47, GSTA1, B3GNT5, UPRT, SLC35C1, PIGT, PBK, SLC2A1, F7, TRIP4,
ZC3H12A, PTPN23, AP3M2, ATXN7L2, RPS14, DPP8, GDE1, EOGT, BEND5, KIAA0319L, ARFRP1, MLH3, MTHFD2, TPCN1, MCTP1, MBP, ARSB, NR4A1, ZNF888, PELI2, CALM1, HERC1, PARS2, PPP6R2, EIF2B2,
BHLHE41, IRAK1, ANKRD13A, NDUFA13, RAF1, SKAP2, SERPINB8, KDR, GALNT7, MRPL9, RNH1, RNPEPL1, METAP2, PSENEN, RC3H2, STPG2, DCP1B, CLSTN2, TMEM232, COMMD8, SPIN3, IMPDH2, GPR180, OCIAD1, ARF1,
GATD1, CXCL2, OLFML2B, ETS1, ANTXR2, MFSD1, SLC12A7, UQCRFS1, ADGRB2, ZNF169, TLK2, MYADM, ANK1, SF3B5, TTC3, ELP3, IFT46, NOS1AP, GTF3A, SELENOM, RALGAPA2, AKAP6, EPB41L2, PCCB, LRRN4,
HAX1, LCE2A, RNPEP, PLEKHS1, RNF31, TTC19, MNT, DESI2, TMEM123, CNP, LANCL2, DCP2, CEL, UBE3D, RAB6A, BRIP1, ILK, IDH3A, RNF13, H2AX, MGST1, MED23, ERMP1, USP46, ZMYM1,
GPR137C, ADAMTS1, ERMAP, RAD21, CMTM4, CARD14, BRSK1, ABCB8, MCC, CBX4, PSIP1, KIF1C, GATAD1, CLUH, UBE2V2, HSD17B8, GTF2E2, GGA3, TPST1, TSNAX-DISC1, RILP, PHF1, ABLIM1, ZNF397, PARP11,
ITPRID1, NTAN1, KLHL28, AP3D1, NEK8, ZBED3, KEAP1, COX4I1, TAFA2, ADAM11, WASHC2C, ADCK5, LIMS2, SETD2, ACOT2, IL1R1, USP10, KMT2D, SP8, RGS9, PSME1, NF1, MYZAP, ERN1, NHSL3,
PRSS51, STC1, CCT7, GOSR1, ECT2, C12orf76, RAP1A, SYNGR2, DPP7, PRUNE2, FRMD4B, MIPOL1, SAV1, AP2M1, RETREG2, XRCC3, SNRPF, KIF6, DUSP22, SNCB, LRRC75B, MYL6B, BFAR, CYP19A1, NSFL1C,
IFI35, ZFP36L1, CFAP126, PFDN1, PLPP3, HSPA9, PARP16, REM2, L3MBTL2, FOXJ1, SMIM5, TMEM179B, ABHD3, B4GAT1, COL28A1, ASPSCR1, COA7, ZNHIT2, ADGRD1, PWP1, ZBTB21, BEND6, ZNF37A, CARS2, BEND3,
AAGAB, ZNF761, SLC38A1, TMEM255B, DNAJC24, KCNIP4, PRR13, VRK1, PGM3, ABL2, EPRS1, CHRM5, TRAJ22, RAB11FIP1, PEX11G, RTKN2, CHMP3, ATE1, OLAH, LGALS3, ZBTB42, TFAP2C, HSPB8, RASSF10, ERRFI1,
AHRR, PLEKHF2, AGO4, MED12, RNF183, CENPS, WARS2, TREM1, SLFN12, CNPY3, ARHGAP17, CD3D, MXD3, ARHGAP4, TOM1, ELMOD3, HCFC2, RBBP6, CD81, HGSNAT, QTMAN, ACSM1, PTPN2, WWOX, CSF3R,
ZNF599, LPP, PRICKLE4, XRCC1, SLC7A13, YIPF6, C1orf56, RANBP3L, HAGHL, LAMA5, CATSPER3, MAMDC4, RBMS3, PHKG1, ZNF202, TBX19, ZNF236, OPA1, ILF2, SQLE, MGAT1, RPL26, UNC45A, FHL1, NPL,
PERP, NRBF2, PEBP1, UMODL1, FAM20B, POLR3B, ANAPC13, GSG1, RXYLT1, ICE2, SERGEF, ADAM2, CCN3, PMS2, TMEM167B, TSC22D2, FDFT1, SMG5, DDIT3, PAFAH1B1, PARK7, TG, PRDX2, RECQL5, PRKCG,
ATP2C1, LEFTY2, CACNA1A, TLE1, FANCM, SLC35G2, ATP2B4, WDR91, WNT9B, NFKB2, ZSWIM8, NPR1, NATD1, RDH12, SLC39A11, PRDM10, TNRC6A, SRCAP, DDX54, MAP10, RNASEH2A, CTDP1, KLC4, HOXC6, VNN3P,
ZNF142, DCAF13, CZIB, BRICD5, MED8, NSMCE2, GDF11, ATP5MG, PPP1R11, PROSER1, CAMK1G, NSUN6, MBD2, SORT1, AUNIP, DNA2, GNAI2, BTG2, DHX15, CAV2, GSTZ1, GPER1, ARL6IP6, VCF1, WDR59,
C4orf54, RGS20, DYNLL2, OGFR, FARSB, DNAI1, C5, ZDHHC18, MRAS, VMO1, TSSC4, DUSP5, NEURL2, PHB1, MT-ND3, TM2D3, PAIP1, KCTD1, DEPDC1, INPP5A, PHACTR2, TKFC, KPTN, C8G, LAP3,
MMP21, RPS18, MSH3, POC1B-GALNT4, STYXL2, ARHGAP23, SLC29A3, NR0B2, CALB2, OR13J1, ZNF28, UGT1A6, ESD, TMOD2, CD160, TMEM183A, TMCC3, ZNF704, COL23A1, KDM8, MAN2B2, TIMM17A, EP400P1, DAB2IP, APPBP2,
TMEM139, TRAPPC14, SPHK1, NIT2, SLC23A2, STAT5B, GK5, OGG1, MTURN, RAB14, MC5R, NUDT7, SCARB1, HES5, RAP1GAP, PIH1D2, H1-2, DCAKD, DAG1, IRAG1, SDHD, ARHGAP12, AJAP1, PML, NR3C1,
KCTD8, FRK, B3GAT3, CD58, RXFP4, ITGAE, ABHD4, SLC8B1, OLFML3, ZNF786, CS, SLC67A1, CASZ1, ZC3HAV1, HIBCH, ICE1, GPD1, RSAD1, GPAT3, FAM222B, SECTM1, NCOR1, CYP11A1, TPGS2, GLO1,
CCR2, SENP8, DRAP1, DDIAS, PGD, C6orf47, CEP152, CLIP4, ADH6, SYT2, BRME1, PRKN, ARMCX6, OSGIN1, UBC, REX1BD, AXIN1, VDAC1, IRX5, RNF123, FBXL2, MTUS2, RBP5, MASP1, MED13L,
UBE2B, PHACTR1, MARCHF3, TUBB8, PPP2R3C, PRDM15, AFG1L, FRG1, RAPGEF3, CSK, ZNF548, CSHL1, AVPI1, USP47, ZNF776, AADAT, STMND1, BST1, CXADR, NDUFA8, NPEPPS, TM2D1, APEH, THG1L, FANCF,
CPSF6, DYNC1H1
